# Ctnnb1

Organism: Rattus norvegicus
Source: miEAA, miRTarBase mature

microRNAs (1):
- rno-miR-200a-3p
